Organism: Homo sapiens
Source: KEA3, ARCHS4.coexp library
Content: genes co-expressed with the kinase across public RNA-seq samples

Co-expressed genes (300):
ABHD2, ACAP2, ACSL4, ACTN4, ACTR2, ACTR3, ADAM10, ADAM9, ADD3, ADGRG6, AFF1, AGPS, AHCTF1, AHNAK, AHR, AIDA, ALCAM, ANLN, ANO6, AP1G1, APOL6, AQP3, ARCN1, ARFGEF2, ARHGAP29,
ARHGEF12, ASCC3, ASPH, ASXL2, ATAD2, ATL3, ATM, ATP11B, ATP13A3, ATP8B1, BIRC6, BLTP2, BPNT2, BTBD1, BTN3A3, BZW1P2, CAB39, CANX, CAPN2, CAST, CD28, CD2AP, CD46, CD55, CDC50A,
CDKN1B, CLINT1, CLPTM1L, CLTC, CMAHP, CMPK1, CMTM6, CNOT1, CPD, CPS1, CPT1A, CREBZF, CRIM1, CRYBG1, CUL4A, CYBRD1, DDI2, DDX17, DDX21, DENND4C, DIAPH1, DMXL1, DNAJC10, DNAJC13, DPYD,
DTX3L, ECPAS, EDEM3, EFCAB14, EFR3A, EHF, EIF4B, ELF1, ELK4, ERAP1, ERAP2, ERBIN, ERGIC1, ESYT2, ETF1, ETS1, FAM107B, FAM111A, FAM120A, FAM199X, FAM91A1, FBXL3, FLNB, FNDC3B, FOLH1,
FOSL2, FRMD6, FZD6, GALNT1, GALNT10, GALNT3, GANAB, GIMAP6, GLP2R, GLS, GNA13, GNG12, GNS, GPBP1L1, GSPT1, GSR, HACD2, HDLBP, HECTD1, HIF1A, HIPK3, ICE1, IGF2R, IL13RA1, IL6ST,
IL7R, IPO7, IQGAP1, ISY1-RAB43, ITCH, ITGA1, ITGA2, ITGAV, ITGB1, ITPR3, ITPRID2, JAK1, KCTD9, KDM7A, KIF5B, KLF3, KLF5, KTN1, LAMC1, LASP1, LIMA1, LMAN1, LMO7, LNPEP, LPGAT1,
LPP, LRBA, LRPPRC, LRRC58, MAN1A1, MAN2A1, MAOA, MAP3K1, MAP3K2, MBD2, MBNL1, MBNL2, MCL1, MED13, MGAT4A, MME, MSN, MTMR12, MTPN, MYH9, MYO1C, MYOF, NBR1, NCOA4, NEK7,
NFAT5, NOTCH2, NR3C1, NSUN2, NUFIP2, NUP155, NUP98, OSBPL8, OSMR, PAK2, PANK3, PARP4, PCGF5, PCMTD1, PCNX1, PCYT1A, PDCD6IP, PDE3A, PDE4D, PDS5A, PHLDB2, PI4K2B, PICALM, PIK3CA, PKN2,
PLCG2, PLEKHA2, PLOD2, POFUT1, PPP4R3B, PPTC7, PRKAR1A, PRUNE2, PTBP3, PTGFR, PTPN11, PTPRC, PTPRJ, PUM2, PURB, RAD23B, RASAL2, RASSF3, RBL2, RIC1, RICTOR, RLIM, RNF169, ROCK2, RPS6KA3,
RYK, SEC23A, SEL1L, SETD7, SGMS2, SH3D19, SLAIN2, SLC25A24, SLC30A1, SLC30A5, SLC35F5, SLC38A2, SLC71A2, SLC7A6, SLFN5, SLK, SLMAP, SMAD3, SMCHD1, SMCR8, SMG1, SP1, SP3, SPCS3, SPG11,
ST3GAL1, STAG1, STEAP2, STOM, STRN, STT3B, SUCLG2, TAB3, TANC1, TARS1, TC2N, TEAD1, TGFBR2, TGOLN2, TLN1, TM9SF3, TMED5, TMED7, TMEM123, TMEM87B, TMOD3, TNPO1, TPM4, TPT1, TRAM1,
TRAM2, TRIO, TRIP12, TRPM7, TWF1, TWSG1, TXNRD1, UAP1, UBE3C, UBQLN1, UGGT1, UHMK1, USP24, UTRN, VPS13A, VPS13C, WDR26, XPOT, XRN1, ZBTB38, ZC3H11A, ZDHHC20, ZDHHC5, ZFP91, ZNF664

Kinase: PRKAA1 (protein kinase AMP-activated catalytic subunit alpha 1)
